GO term: methyl-branched fatty acid biosynthetic process
Species: Drosophila melanogaster
Database: Gene Ontology annotations
Description: The chemical reactions and pathways resulting in the formation of methyl-branched fatty acid.
Identifier: GO:1902321
Synonyms: methyl-branched fatty acid anabolism; methyl-branched fatty acid biosynthesis; methyl-branched fatty acid formation; methyl-branched fatty acid synthesis
Parent terms: is a fatty acid biosynthetic process; is a methyl-branched fatty acid metabolic process
Aspect: biological process
Evidence codes: IMP mutant phenotype

Genes annotated directly (1):
- FASN2 (Fatty acid synthase 2): involved in, IMP PMID:24526311
